retinoic acid binding
Homo sapiens, Harmonizome dataset GO Molecular Function Annotations 2025

Interacting selectively and non-covalently with retinoic acid, 3,7-dimethyl-9-(2,6,-trimethyl-1-cyclohexen-1-yl)-2,4,6,8-nonatetraenoic acid. (Gene Ontology, GO_0001972)

Link: http://amigo.geneontology.org/amigo/term/GO:0001972
Set type: molecular function
Association: gene-molecular function associations from curated gene annotations
Measurement: association by literature curation

Genes (24):
CYP26B1 CYP27C1 UGT2B15 UGT2B17 CYP2W1 SERPINA5 RARA CRABP1 CRABP2 CYP26C1 UGT1A7 UGT1A8 NR2F2 CYP26A1 UGT1A6 UGT1A9 LCN12 UGT1A4 UGT2B7 UGT1A1 UGT1A3 UGT1A10 RXRA UGT2B4
